GO term: exonucleolytic trimming to generate mature 3'-end of 5.8S rRNA from tricistronic rRNA transcript (SSU-rRNA, 5.8S rRNA, LSU-rRNA)
Species: Saccharomyces cerevisiae S288C
Database: Gene Ontology annotations
Description: Exonucleolytic digestion of a pre-rRNA molecule to generate the mature 3'-end of a 5.8S rRNA molecule derived from an originally tricistronic pre-rRNA transcript that contained the Small Subunit (SSU) rRNA, the 5.8S rRNA, and the Large Subunit (LSU) rRNA in that order from 5' to 3' along the primary transcript.
Identifier: GO:0000467
Parent terms: is a rRNA 3'-end processing; part of maturation of 5.8S rRNA from tricistronic rRNA transcript (SSU-rRNA, 5.8S rRNA, LSU-rRNA)
Aspect: biological process
Evidence codes: IBA biological aspect of ancestor; IEA electronic annotation; IGI genetic interaction; IMP mutant phenotype

Genes annotated directly (18):
- DIS3 (exosome catalytic subunit DIS3): involved in, IMP PMID:10508172; IMP PMID:9390555
- SKI6 (exosome non-catalytic core subunit SKI6): involved in, IMP PMID:10508172; IMP PMID:9390555; IEA
- RRP43 (exosome non-catalytic core subunit RRP43): involved in, IMP PMID:10508172; IMP PMID:12364597; IMP PMID:9390555; IBA; 1 more
- MPP6 (Mpp6p): involved in, IMP PMID:18591258
- RNH70 (Rnh70p): involved in, IGI with REX2 PMID:10716935; IGI with REX3 PMID:10716935
- RRP4 (exosome non-catalytic core subunit RRP4): involved in, IMP PMID:10465791; IMP PMID:10508172; IMP PMID:8600032; IMP PMID:9390555; 1 more
- MTR4 (ATP-dependent RNA helicase MTR4): involved in, IMP PMID:10508172; IMP PMID:9463390
- RRP6 (exosome nuclease subunit RRP6): involved in, IMP PMID:10465791; IMP PMID:10508172; IMP PMID:18940861; IMP PMID:9582370; 2 more
- GSP1 (Ran GTPase GSP1): involved in, IMP PMID:11404326
- RRP46 (exosome non-catalytic core subunit RRP46): involved in, IMP PMID:10465791; IMP PMID:10508172; IEA
- CSL4 (exosome non-catalytic core subunit CSL4): involved in, IMP PMID:10465791; IMP PMID:10508172; IBA
- RRP40 (exosome non-catalytic core subunit RRP40): involved in, IMP PMID:10465791; IMP PMID:10508172; IBA
- LRP1 (Lrp1p): involved in, IMP PMID:12972615
- REX2 (Rex2p): involved in, IGI with RNH70 PMID:10716935; IGI with REX3 PMID:10716935
- RRP45 (exosome non-catalytic core subunit RRP45): involved in, IMP PMID:10465791; IMP PMID:10508172; IBA; IEA
- REX3 (RNA exonuclease): involved in, IGI with RNH70 PMID:10716935; IGI with REX2 PMID:10716935
- RRP42 (exosome non-catalytic core subunit RRP42): involved in, IMP PMID:10508172; IMP PMID:9390555; IBA; IEA
- MTR3 (exosome non-catalytic core subunit MTR3): involved in, IMP PMID:10465791; IMP PMID:10508172; IEA
